Organism: Homo sapiens
Source: miEAA, GO Annotations indirect mature

microRNAs (94):
hsa-let-7b-5p, hsa-miR-101-3p, hsa-miR-124-3p, hsa-miR-1255a, hsa-miR-1255b-5p, hsa-miR-1256, hsa-miR-1260b, hsa-miR-1265, hsa-miR-1266-3p, hsa-miR-1285-5p, hsa-miR-1304-3p, hsa-miR-135a-5p, hsa-miR-135b-5p, hsa-miR-141-5p, hsa-miR-146a-5p, hsa-miR-150-5p, hsa-miR-155-5p, hsa-miR-17-3p, hsa-miR-17-5p, hsa-miR-190a-3p, hsa-miR-1972, hsa-miR-21-5p, hsa-miR-2115-5p, hsa-miR-2116-3p, hsa-miR-221-3p,
hsa-miR-222-3p, hsa-miR-2467-5p, hsa-miR-26b-5p, hsa-miR-296-3p, hsa-miR-299-5p, hsa-miR-29b-2-5p, hsa-miR-31-5p, hsa-miR-3121-5p, hsa-miR-3152-3p, hsa-miR-3186-3p, hsa-miR-3188, hsa-miR-32-5p, hsa-miR-324-3p, hsa-miR-329-3p, hsa-miR-335-5p, hsa-miR-362-3p, hsa-miR-3691-3p, hsa-miR-3937, hsa-miR-3941, hsa-miR-3975, hsa-miR-423-5p, hsa-miR-4257, hsa-miR-4493, hsa-miR-4643, hsa-miR-4650-5p,
hsa-miR-466, hsa-miR-4672, hsa-miR-4713-5p, hsa-miR-4717-5p, hsa-miR-4789-3p, hsa-miR-4789-5p, hsa-miR-485-5p, hsa-miR-5008-5p, hsa-miR-532-3p, hsa-miR-548a-3p, hsa-miR-548ar-3p, hsa-miR-548az-3p, hsa-miR-548e-3p, hsa-miR-548f-3p, hsa-miR-552-3p, hsa-miR-5582-3p, hsa-miR-5692a, hsa-miR-5699-5p, hsa-miR-5702, hsa-miR-582-5p, hsa-miR-603, hsa-miR-605-3p, hsa-miR-6126, hsa-miR-6504-3p, hsa-miR-659-3p,
hsa-miR-6716-5p, hsa-miR-6768-5p, hsa-miR-6783-5p, hsa-miR-6815-3p, hsa-miR-6847-5p, hsa-miR-6849-3p, hsa-miR-6864-5p, hsa-miR-6884-5p, hsa-miR-769-3p, hsa-miR-7977, hsa-miR-8070, hsa-miR-8080, hsa-miR-8485, hsa-miR-874-5p, hsa-miR-9-5p, hsa-miR-92a-3p, hsa-miR-92b-3p, hsa-miR-93-5p, hsa-miR-98-5p

microRNA set: receptor-mediated virion attachment to host cell (GO:0046813)
